Structure: mesothoracic leg tarsal taste bristle 5b
Species: Drosophila melanogaster
Database: Alliance of Genome Resources curated wild-type expression
Description: Taste bristle of tarsal segment 5 of the mesothoracic leg. It is located most distally on the dorsal tarsal segment 5. One is found on the medial side of the leg and one on the lateral side. It responds to some sugars, and some bitter compounds.
Identifier: FBbt:00048196
Parent terms: is a mesothoracic leg tarsal taste bristle; part of tarsal segment 5

Genes expressed here (2):
- Obp57d (Odorant-binding protein 57d): (adult stage, in situ reporter) PMID:20637846
- Obp57e (Odorant-binding protein 57e): (adult stage, in situ reporter) PMID:20637846
